Organism: Danio rerio
Source: Alliance of Genome Resources disease annotations
Evidence codes: IEA electronic annotation

Associated genes (7):
- prrt2 (proline-rich transmembrane protein 2): implicated via orthology, IEA based on PRRT2 (Hsa)
- lamc3 (laminin subunit gamma 3): implicated via orthology, IEA based on LAMC3 (Hsa)
- brat1 (BRCA1 associated ATM activator 1): implicated via orthology, IEA based on BRAT1 (Hsa)
- hecw2b (HECT, C2 and WW domain containing E3 ubiquitin protein ligase 2b): implicated via orthology, IEA based on HECW2 (Hsa)
- hecw2a (HECT, C2 and WW domain containing E3 ubiquitin protein ligase 2a): implicated via orthology, IEA based on HECW2 (Hsa)
- cacna1da (calcium voltage-gated channel subunit alpha1 Da): implicated via orthology, IEA based on CACNA1D (Hsa)
- cacna1db (calcium voltage-gated channel subunit alpha1 Db): implicated via orthology, IEA based on CACNA1D (Hsa)

Further genes annotated to more specific terms (42):
pigt, robo1, piga, kcnj2a, kcnj12b, tbce, arxb, msx2b, ap1s2, grin2bb, otud7a, adka, slc6a1a, psat1, robo3, kcnj2b, rtn4ip1, trpm6, trpm3, pign, vars2, slc25a10b, med17, rbmx, slc6a1b,
robo2, zgc:162858, pnkp, pigq, trpm1a, phgdh, grin2ba, chd2, gata3, adkb, trpm7, kcnj14, msx2a, tbc1d24, kcnj10a, arxa, fmr1

Disease: visual epilepsy
Visual seizures mainly present as epileptic auras, but can be simple hallucinations related with an occipital origin, or complex hallucinations associated with more anterior regions of the brain. The appearance of lateralised visual phenomena suggests an origin located in the contralateral hemisphere.
Identifier: DOID:11832
Synonyms: childhood occipital visual epilepsy; COVE; Gastaut syndrome; idiopathic childhood occipital epilepsy, Gastaut type; late onset benign occipital epilepsy; Sensory Seizure
Parent terms: is a epilepsy; is a visual cortex disease; is a Neurologic Manifestations
Child terms with annotated genes: PHGDH deficiency (1); PSAT deficiency (1); hypoparathyroidism-retardation-dysmorphism syndrome (2); chromosome 15q13.3 microdeletion syndrome (5); myoclonic-atonic epilepsy (10); EAST syndrome (5); syndromic X-linked intellectual disability 5 (2); craniosynostosis 2 (2); autosomal dominant intellectual developmental disorder 6 (2); microcephaly, seizures, and developmental delay (1); multiple congenital anomalies-hypotonia-seizures syndrome (4); X-linked mental retardation Gustavson type (1); hypermethioninemia due to adenosine kinase deficiency (2); infantile cerebral and cerebellar atrophy with postnatal progressive microcephaly (1); optic atrophy 10 (1); Partington syndrome (2)
